Organism: Escherichia coli K-12
Source: Gene Ontology annotations
Aspect: molecular function
Evidence codes: IBA biological aspect of ancestor; IDA direct assay; IEA electronic annotation

Genes annotated directly (1):
- yihQ: enables, IDA PMID:26878550; IEA; IBA

GO term: sulfoquinovosidase activity
Catalysis of the reaction: a 6-sulfo-alpha-D-quinovosyldiacylglycerol + H2O = 6-sulfo-alpha-D-quinovose + a 1,2-diacyl-sn-glycerol.
Identifier: GO:1990929
Parent terms: is a hydrolase activity, hydrolyzing O-glycosyl compounds
